Gene set: Maxillary Sinusitis
Species: Homo sapiens
Database: Harmonizome dataset DisGeNET Gene-Disease Associations
Description: A sinusitis which involves infection of maxillary sinuses that causes pain or pressure over the cheeks just below the eyes, tooth ache, and headache. (Human Disease Ontology, DOID_2051)
Link: https://www.disgenet.org/browser/0/1/0/C0024959
Set type: disease
Association: gene-disease associations curated from genetic association studies
Measurement: genetic association by data aggregation from genome-wide association and other genetic association studies

Genes (10):
CAMP, CSTA, DEFB1, IL1A, IL1B, IRAK4, MMP3, MUC1, NT5E, TNF
